septin collar
Mus musculus, Gene Ontology annotations

A tubular, hourglass-shaped structure composed of highly ordered arrays of septin filaments; in budding yeast cells, the septin collar forms from the initial septin ring by expanding into the daughter cell.

Identifier: GO:0032173
Synonyms: septin hourglass
Parent terms: is a septin cytoskeleton; part of cytoskeleton
Aspect: cellular component
Evidence codes: IDA direct assay

Genes annotated directly (1):
- Septin6 (septin 6): located in, IDA (part of helper T cell) PMID:22232702
